GO term: positive regulation of testosterone secretion
Species: Mus musculus
Database: Gene Ontology annotations
Description: Any process that activates or increases the frequency, rate or extent of testosterone secretion.
Identifier: GO:2000845
Parent terms: is a positive regulation of lipid transport; is a positive regulation of hormone secretion; is a regulation of testosterone secretion
Regulates: positively regulates testosterone secretion
Aspect: biological process
Evidence codes: IEA electronic annotation; IMP mutant phenotype; ISO sequence orthology; ISS sequence or structural similarity

Genes annotated directly (4):
- Myb (Myb proto-oncogene, transcription factor): involved in, ISO; IEA
- Tmf1 (TATA element modulatory factor 1): acts upstream of or within, IMP PMID:23000399
- Nucb2 (nucleobindin 2): involved in, ISO
- Nmb (neuromedin B): involved in, ISS
